# PMC8948260-41467 2022 29000 MOESM6 ESM.xlsx-Supplementary Table 3-Up-Regulated Genes In 21NT Cells

Organism: Homo sapiens
Source: Enrichr library Rummagene signatures
Set type: gene sets mined from supplementary tables of open-access papers
Resource: https://rummagene.com/

Labelled up (1270):
SAAL1, ENG, GTPBP8, PAK1, IGF2BP3, ZC3H8, RERG, ATL1, DMRT1, CXCL1, DLGAP1, POLB, EXOSC9, SPRY4, GNAS, CX3CL1, LMCD1, LANCL2, BMAL2, L3HYPDH, TCP11, CHST4, VSIG1, NOP56, FAM24B,
TICAM1, TNFAIP1, PMEPA1, SOX15, DTD2, CACNB4, CCNH, TAF9, CREB3L1, FOXD1, PFDN2, SDF2, UTP14C, SYTL3, PAPSS2, SH2B3, IL6, HJURP, SERPINB7, GRB14, GPR63, SFN, SSB, ZDHHC23, CCM2,
NKAIN2, ARPC2, IL15RA, SLC16A10, GINS4, RPGR, FAM222B, KRT5, IL11, MNS1, DDX18, PBX3, ROR2, SNAI2, PWP2, GUCY1A1, PPP2R2C, CPS1, DLL3, TRIP6, USP43, EYA2, CRACD, VIM, PLAU,
PDE3B, INPP4A, MKRN2OS, SFXN4, CCDC122, WDR77, PFKP, DGKD, GNA15, FIGNL1, HLA-DQB2, PGBD1, STX2, SLC4A3, RAE1, KLHL3, PDLIM2, MEX3A, ACTR3, CMSS1, ERLN, CCDC112, GAS7, MRPL32, EXOSC4,
DLX2, EML1, GTF2H2C, THYN1, MRPS5, KCNMA1, VDR, ANKLE1, ITGA6, RASSF5, MRPL24, COL6A2, TSPYL5, HLA-DRB4, EREG, NMI, TMEM74, ELFN1, VXN, HYCC1, MOB4, SRPX, TRPV2, RFLNB, SCRN3,
CDK5R1, MRPS9, HLA-DQA2, GPAT4, DLX1, IL23A, SPTA1, CREB5, AEN, GPRIN1, KLF2, SRRD, CABP1, HYI, WIPF1, B3GLCT, RGS20, HAT1, CAVIN3, HIC1, NTSR1, MRPL44, FABP5, TRIM16, STYK1,
ANO1, LIF, ERAL1, SKA3, TEX29, CES1, RPL23A, CEP112, JPT1, ASB9, DBNDD2, NT5C3A, IL31RA, PGBD2, B3GALT5, TEAD4, SYT9, WDR75, NECTIN3, GPR68, ANKRD16, STMN3, NOSTRIN, DAPP1, MRPS24,
DDX10, SEMA7A, TUBB2A, NOL4, RGS7, PITRM1, ASNSD1, PLA2G4A, RRS1, TNFRSF10B, B3GALNT1, DACH1, ERCC3, FASTKD2, TNFRSF1B, CYP2S1, NUDT15, VMA12, SDC2, MXRA7, GDAP1, EEF1B2, PGF, ING5, KCNG1,
ERCC1, ENPP1, KIRREL1, PLA2G4F, MCAM, PINX1, HLA-DRB3, SOX11, ABRAXAS1, PIGH, DUSP12, IL7R, SLC7A11, MLLT11, CCDC86, SERPINE1, PDE7B, DYNC1I2, FAM86B1, TRNP1, TNF, CRYBA2, CTSZ, PSMD4, S100A2,
RBM3, TTPA, ARL14, GAS2L1, LST1, TUBA4A, HTR1F, PCBP4, KAZN, MALL, SERF1A, CALD1, NET1, UMPS, SETMAR, ENOX1, RUSC1, STEAP3, GRAMD1B, RAB3B, HLA-DQB1, GRPR, MAP3K14, HAUS8, EDNRB,
BTG3, BUB1, EDA, MAP4K4, PKHD1L1, AARSD1, GPHA2, CHRNA5, SGCB, GDI2, RRAD, DOCK10, CCNQ, SNX10, UAP1, SLFN13, RPEL1, PPP1R1C, ACP6, POLDIP2, MTSS1, HTR1D, PRELID3A, VOPP1, RNF128,
SLC6A2, SH3BGRL, GPR4, PLEKHG5, KLF16, LRRIQ3, SLC46A1, TRMT6, SERF1B, ETV1, RAMP1, ITGA4, LONRF2, NR2C2AP, TMEM25, MALSU1, SKA1, GEMIN6, NCS1, MON1A, HSPA8, NLE1, ACAT1, LY75-CD302, PRKAB2,
EMB, TAGLN2, ZNF512B, METTL21A, TCOF1, NEMP2, RELB, UCK2, WNT10B, PKMYT1, SNORC, HARS1, GPR39, TUFT1, YWHAH, MYH15, ITGA10, PSMD14, PLAUR, HAO1, INHBB, DNER, RNF25, KATNAL1, NGEF,
COL5A2, CHSY3, ITM2C, YAE1, SLITRK4, LYPD6, DNAJC9, ANKAR, ZNF697, PAGR1, CXCL3, HLX, RSAD2, MX1, POGLUT3, CCDC51, AAMP, ALKBH8, DBN1, SLC25A30, EXO5, CMBL, AXL, NF2, DCUN1D4,
HBEGF, DTNA, PDCD2L, CHCHD7, NOP16, ULBP2, POLE2, TMEM98, RNF144A, NUDT10, CSMD3, RADX, ARHGEF26, HOXA5, TWF2, PARVB, SLC16A9, CTSC, GTF2H2C_2, CDK15, CDCA7, MARK1, GOLGA7B, PPP4R4, TMEM177,
TPM3, GJB3, LYSMD2, ATP5MC3, OR51I1, SAMD5, ADAP2, WDR74, REXO2, TNFRSF10A, NOPCHAP1, NKD2, HMOX2, ADD2, DNAH17, RGS19, ID3, RAPGEF5, NAAA, SPTB, STEAP1, PTRH2, RAI2, CC2D2A, ARID5A,
PAX5, MICA, UBE2E3, FZD7, AIFM2, OTULINL, GPATCH4, IFT46, GRK5, TOP1MT, SGTB, COL11A1, LRRC8C, CIAO1, LAMC2, GPR3, FMN2, DCUN1D5, JAZF1, CRLF1, TTLL4, TNIP1, TUBB3, AMMECR1L, NCEH1,
ADSL, SGMS1, SLC43A3, RPS6KA4, IFNLR1, NFKBIE, RTKN, NUP42, NIPAL1, GPAT3, EGR4, FUT4, PPP3CB, NTN1, SLCO5A1, RBM45, SLCO2A1, SACS, EHD1, SGK3, ARL15, RASL10A, ZC3H15, SLC35E4, FABP5P3,
CYGB, LPAR3, POLR1F, LY6K, SPRYD7, CGAS, PLAT, PDGFA, CHEK1, TSPAN2, CARD10, ADAMTS1, OCIAD2, DKC1, MED31, DZIP1L, PAG1, CCK, HLA-DRA, ACP5, NPTXR, SERTAD1, LTBP2, TLL1, LYN,
CD274, GFAP, CHAC2, SLFN11, SPHK1, SOX18, ILKAP, HSPD1, LRR1, PXDN, MTX2, UCHL1, AOX1, DENND2A, PDE10A, TTC27, CDC25A, RFTN1, TIPE2, PECR, ERICH2, CKS1B, MRPL9, NUDT11, ATF5,
NIPAL4, TMEM200B, MYBL1, HES7, SH3BP4, SRM, ARHGAP22, EFHD1, CWC22, KRT75, POLA2, EN1, ABCG2, GAL, IL12A, CENPL, PLEKHO1, RGS16, OASL, GMPPA, LHFPL6, CDC42SE1, TMEM39B, SAMD10, FABP6,
ALOX5AP, ZNF670, MPP1, FOSL1, NRG1, PDLIM7, GSDME, DNMBP, PNMA2, CXCL6, TRIM16L, GRPEL1, ULBP3, ATIC, SLC10A4, SORD, CALCRL, TDRP, MRPL1, FAM86B2, PSMG1, PAK6, MRTO4, NIP7, CA13,
CYP2J2, CD83, IMP4, DNPEP, CHORDC1, PLEK2, SLC19A3, TTLL11, NDUFAF6, S100A3, NHEJ1, EPHA10, CCDC138, RAD51, GALNT18, PALLD, PYCR1, BBS5, SHQ1, CIB2, SLC29A1, CYP4V2, PMS1, PIK3AP1, CXCR1,
CAMKK1, TMEM265, MIX23, UBIAD1, HSPE1, ISOC1, NOCT, PEAR1, FMNL3, CNTF, RPL22L1, NT5E, EMG1, CYP27B1, PRPS1, RIPPLY2, CXCR4, ATAD3A, EVA1B, SOWAHC, WIPF3, GFPT2, REEP1, MOCS1, C8orf44-SGK3,
ANKRD6, DRAP1, NUFIP2, TRIM47, COL7A1, GPR161, ADGRE2, RNASEH2B, FUS, CFAP46, SLC25A12, PROCR, BEST3, MRPL30, APLN, SMN2, CLCF1, CYP24A1, CXCL5, TIMM8A, MITF, IFFO2, ANGPTL4, SUGT1, LAMB3,
CACNA2D1, CSF2, SPR, PRKAR1B, AREG, DPY19L2, ULBP1, SMAD7, LCP1, CSTF2, PTX3, COL13A1, RAB22A, SMARCAL1, HOXA11, IL22RA1, EIF5B, LRWD1, TTC21B, ZC4H2, POLR1G, BOK, CNPPD1, CXCL2, WDR12,
FSTL3, SH3KBP1, BAG2, FBXO17, NEK3, DCAF5, TYW5, TENT5B, FAM81A, PTTG1, RNF2, NUCLEOLIN, RAB38, NOL9, KIAA1549L, EAF2, ZFAND2A, LAD1, SAC3D1, FRMD3, F13A1, XTBD1, CMTM7, FIP1L1, PRICKLE3,
BCS1L, UBE2S, PTTG2, RHOBTB1, XK, PDLIM3, ANXA6, CCN1, P2RX5, ORC1, POLR1B, PDCL3, ANKRD33B, RPP25, EIF3J, PPIF, TMEM200A, MRPL15, VRK2, CISD2, PCBD2, NXPH3, LTB, RGS2, G0S2,
SMTN, SPTBN5, PTN, CRISPLD1, GLS, HOXA13, AASDHPPT, EFR3B, POLM, HSPA12A, EIF5A2, RP9, ACTRT3, NXPE3, EXOG, RBFA, TRPA1, ARL4C, CCT3, RFC3, MAP6D1, MFAP2, ARRDC4, KLF14, MT1X,
LOXL3, AR, POPDC1, CLTB, FEN1, SPC25, TMEM97, NPM1, STAM2, AADAT, GEMIN5, SYCP2, EFHD2, SYNE3, TNFRSF10D, JUN, FSIP2, SF3B4, PRKY, PUS7L, OVOL1, SLC25A19, CYTH4, MYO7B, OLA1,
STX1A, DEGS1, SAA4, BIN1, STEAP1B, RGS14, TRIM7, VANGL2, ARL5A, PCDHA9, HAS3, ALDH1B1, CNOT9, DHRS9, KLF10, SLC9A2, MCM10, NRIP3, NELFCD, NOP58, KCNF1, SHOX2, WDSUB1, GTPBP4, GASK1B,
QDPR, COL4A4, MYADM, WWC1, GNG2, TRAPPC4, CYCS, COL1A1, TP53I13, FEZ2, POU3F2, KCTD8, AFAP1L2, S1PR3, UBASH3B, MAGEE1, EXO1, NCK2, ANTXR2, GTF2H2, LRRN4, DDIAS, NFKB2, LCAT, CES1P1,
TMEM52, RABIF, ROBO3, CYP20A1, SPACA4, OSBPL6, CHCHD5, FAM184A, NUFIP1, RPRML, ASPHD1, USP54, PDGFB, FKBP14, GPA33, CBX3, CHD1L, IL7, NAB1, CD74, AARD, PLEKHG1, FSD1, RBM24, F2RL1,
ARL6IP6, FASTKD4, PKP1, EIF4E2, HLA-DQA1, POLR3G, PRR36, DUSP7, CTPS1, UBE2T, TSN, GCA, LANCL1, RABEPK, TIPIN, MDFI, BCL11A, RFX2, PITPNC1, SFRP1, FADD, UTP14A, ORMDL1, RRM2, ZNF711,
JPH1, TUBA1B, LMNA, POP1, ZSWIM5, BARD1, FMO3, MISP, MUC19, CSTA, NFATC1, WTIP, DIMT1, SPATA2L, RALB, FAM24A, HNMT, COL19A1, PAX8, SLC5A2, STING1, EPN2, VAPB, FAM89A, NR2E3,
EPGN, KLHL23, KLB, TNFRSF10C, SUSD5, HS6ST2, PNP, MAPRE2, MISFA, GPC4, CA8, PWP1, SVIP, DUSP2, LYAR, SLC25A15, RIN1, PRSS23, EEF1AKMT1, DDX56, ASIC2, TPD52L2, ELAPOR1, ANKRD13B, WNT11,
CORO7, INSIG2, SPAG5, ODC1, ALOXE3, MRPS6, ACVR1, IWS1, IRAK2, LMAN2L, KCNJ15, POLE4, TUBB6, RBM17, TAGLN3, MLKL, SLC35G1, ZNF618, TYRP1, ATP1A3, INPP5A, INPP5D, RPIA, MCM6, CAPSL,
TCEAL1, CAMK2N2, CTNNAL1, TMPRSS11E, NHLH2, SCG2, MRM3, ACACB, RNF126, DAW1, TUB, ADAMTS6, TUBA1C, MMADHC, PARD6G, TMED6, RBPMS2, GINS2, BIRC2, PHOSPHO2, NDUFB3, HIBCH, ART4, PCDH15, ADPRH,
MPP3, NLRP1, CYP7B1, ORC6, FSCN1, NUP88, GAP43, SLC5A6, PRLR, DOK1, EPB41L3, CRACR2A, SLC68A1, DPY19L2P2, ENTREP1, MX2, UTP15, MATK, ANAPC4, DSCC1, CALB1, RRP15, PLSCR3, SNTB1, LEF1,
ACVR1C, LRP4, TEX30, RPE, METTL8, COL14A1, EHD4, MATN3, GPR87, MOB3B, ASB1, TMEM185B, EVA1C, ATAD3C, FERMT1, FRMD5, ASPHD2, PINLYP, GAD1, NOP2, CCDC68, B3GNT4, NDUFAF4, MCTP2, PTTG3P,
KBTBD8, RGS10, SERPINA5, AP1S3, ANKRD39, POC5, EEPD1, TSPAN5, WNT7A, NIFK, TMEM14A, DIP2C, DNAJC10, BARX1, MRPL21, PTGES3L-AARSD1, PDZD4, NUP35, STRADB, SLC35G2, PMP22, CBR3, HSD3B7, EPHX3, TIMM17A,
GNG11, GRB10, ADAM28, HSPB8, HECW2, CIITA, GRAPL, CSPG5, AP1S2, SLC67A2, HOXB9, NOG, LRRN2, CHMP6, ZWINT, SYK, IKBIP, PDSS1, TNFSF15, IKBKE, DGKG, EOGT, EVA1A, EDNRA, FSTL4,
MGAT5, ADRM1, PEA15, CCL5, ANKRD2, MSANTD4, MREG, ACOT4, ETV5, PRPF6, FJX1, SH2D2A, HELLS, UGT8, UTP4, LYPD1, CD302, SLC35F2, FGF5, SMO, UNC13B, FSD1L, RALA, SH3PXD2B, ZNF365,
CACYBP, VEGFC, WDR41, TRIM36, DKK3, DCTPP1, SPA17, ATAD3B, BUB1B-PAK6, P2RY2, MCF2, SLC35F3, GJC1, EPDR1, WNK2, TLR2, NES, STK25, SGO2, DUSP9, RANBP1, SOCS2, STARD7, PUS7, MACIR,
BHLHA15, TRIM58, SLC26A2, COL17A1, MARS2, TMTC1, ADGRE5, FHL2, MMP14, MICB, PSMD1, TXNIP, AGPAT4, CTRL, PRKX, BYSL, ARHGEF40, TBX3, GPM6B, MSANTD3, METTL1, MYL9, SULF2, XRCC5, NCF2,
GRAP, CD8A, GAR1, HLA-DRB5, PBDC1, LRRN4CL, BLMH, PRDM12, LNPK, COL4A3, PCDH10, NCAPH, MT2A, METAP1D, LRRC66, TTL, METTL5, UNC119, CRISP3, IGSF9B, HMGN5, PKIA, MTHFD2L, CCL20, ACTN2,
ETS1, VIL1, BATF3, PLA2R1, RCAN3, GAREM2, NGF, ANXA3, AASS, DDN, PPIA, SCHIP1, DNAJC15, GEM, MAST1, TIFA, TXNDC9, NFE2L2, LIMS2, GLMN, THSD1, NPAS2, TRIM61, INKA1, CD300C,
SMN1, GJA1, SMPD4, FCRLB, MTMR6, CLIC1, ZNF385B, ZNF511, RNF149, MTLN, CALB2, ARHGEF2, TFR2, THG1L, E2F5, EEF2KMT, NEGR1, LIMD2, FARSB, DISP2, S1PR1, CDKL1, SPAG1, PLD5, WDR4,
CHST10, ITPKA, ABCA13, CDCA4, PLAC8, TRPM2, LY75, ATG16L1, ITGB6, LRRC3, HLA-DMB, HLA-DRB1, COPS8, DPY19L2P1, THAP4, BOP1, CSRNP1, FASTKD1, CCNE1, DMD, KHK, LSM10, NFE2L3, EXOSC8, KHDRBS3,
PRXL2C, CHCHD10, GBX2, ROBO4, RASL11B, SPDL1, CSF2RA, DTYMK, SPATS2L, RDH16, SFR1, AURKB, PIP5K1A, SERPINB8, POLR1E, ABI3BP, AGPS, MACROD2, CARMIL2, MB21D2, EPHA6, CPZ, MAP7D1, ZNF296, FAM149A,
THOC5, NLN, ZNF280C, POLR2D, SYT16, TPK1, ADRA1B, PTHLH, CCND1, PLCH2, STAMBPL1, ACOX2, PHETA2, VDAC3, IL17RB, PALM2AKAP2, RRP9, GLDC, ILF2, HMBS

Study: PMC8948260
